Organism: Drosophila melanogaster
Source: ChIP-Atlas target genes
Method: ChIP-seq peaks within 1 kb of the transcription start site, averaged over public experiments; at most 1,000 genes are listed

Genes ranked by mean peak score (1000):
ORY CG32816 Pp1-Y1 CG43711 spir Vps16B eIF5B armi CG46463 bchs tun CtBP CG8031 Lamtor1 CG14183 Prosalpha1 Prosalpha1R CG12822 Atg10 CG10011 Eip63E CG4610 CG32939 CG18542 Rnf146
p24-2 Unc-115b CG5674 CG13689 capt Tango14 PheRS-m Pcd CG34296 Cog8 Sms INPP5E Cdc23 CG31683 CG18858 Wwox Atac2 Rbpn-5 Rif1 Lrch CLIP-190 HIPP1 CG3634 MFS15 Polr2J
CG15141 borr THADA Mps1 Hers CG7523 Aatf kel pico Nup205 mu2 Cnb Pex1 bsf Ntf-2r CG5510 MED25 Hs6st BubR1 CPT2 CG8613 Pka-R2 CG12128 CG14721 CG9515
Argl Rnb Drice Gp210 CG7791 Chd3 CG33062 CG31687 ssp2 Nxf3 Meics WRNexo Nup43 Pex10 CG12099 Smg5 Acadvl Ance CG5174 wdn Prp39 dom RfC38 CG4751 CG30394
scat Trc8 FucTB CG6845 eca Mat1 Hacd2 Pi3K92E Maf1 Lrrk CG5608 CG8405 CG1142 Sse CIA30 CG7601 PolE1 Prtl99C CG42592 Atg16 DCTN1-p150 CG9986 CG8833 Ssdp RpL9
Nup154 CG7985 homer Liprin-alpha Cpsf160 Asx gek enok PolH Cul5 CG32243 CG14562 Bicra CG11357 Wdr24 Ipp IntS11 yata Nadk1a CG10171 ATPsyngamma apt Ltn1 CG9300 CG30184
CG6325 mago Tmtc3 mv SCOT Pfk fidipidine dco csul atms CG44088 CG18853 alien Mtpalpha CG18661 Uch-L5 Jarid2 gudu Nf-YB CG5149 CG10462 RpL41 NaCP60E CG31278 CG14684
Spt3 DCAF12 CG2656 CG14610 CG12728 bin3 Ttc7 PIG-O Lap1 CG5290 Agps ATP8A RpL13 Dref mTTF SCCRO4 Pex23 atos CG11737 prg CG3358 Agpat2 l(2)k10201 Non1 Hr39
Caf1-105 CG31626 CG11777 Try29F pr neb Pka-R1 Nab2 Galphao CG3618 CG12895 BRWD3 AdipoR raw Noa36 Hrb98DE EMC2B ApepP grau Ino80 IleRS Hem CG9346 Aptx nSMase
hob Tsr1 Gnpnat crc Polr1B Mondo E(var)3-9 CG11975 alpha-Man-IIb Crtc CG9801 CG9593 Nasp neur hyx fmt Uck PIG-F Lon CG7376 CG34290 pira Ufl1 ScpX Pldn
Incenp CG7420 CG6791 CG32756 CG1943 CG17597 CG14135 Br140 l(2)gd1 Reps E(z) Cnep1r2 CG18596 barc Spt5 M6 Glg1 Fak CG6293 Zmynd8 Aef1 mei-S332 Vrp1 Ric Asph
mrj mahj RpL23 Pyroxd1 PTP-ER CG7798 CG18870 CG13531 CG10747 mRpL1 Dci Cog1 Cks30A CG9626 Aps frtz Sgt NSD CG7611 BicD BOD1 l(3)neo43 l(3)87Df l(2)k09848 Tm1
MRG15 KLHL18 GCC185 PolI CG7849 CG46281 CG46280 CG10038 wda pkaap crp Pex11c beag TBC1D23 TAF1B Pino Invadolysin CG42759 CG17698 Ada Rme-8 Mms19 Kat60 Hnf4 CG3631
rept mRpL21 pen-2 Ote CG7785 CG10139 sli pll Prp16 Yif1 TfIIA-L Pms2 CG6425 CG30389 CG11590 mRpL55 cdi Polr2H PNPase Iswi Gprk2 CG4619 CG33672 Mvk Arglu1
CG11247 Datp ATPsynD CG33230 CG18011 CG13926 ABCB7 Hsp70Bb CG11334 CG11333 cos Mtch Mkp MICU3 Dhx15 CG34140 CASK Fpps CG7745 brun Vps36 Liprin-beta Dgp-1 CG2614 pall
disp ECSIT Rab2 Mob4 wake loco beta-PheRS TppII ND-MWFE ND-30 CG15812 Cpsf5 Camta CG5757 CG5098 CG4022 scny dgt6 Vha100-1 Ppat-Dpck Plekhm1 Mcm7 cmet cana Wdr92
Taf1 Prestin MED8 CG8929 CG6610 CG1647 CG1523 CG13295 sfl Vps8 IKKepsilon Grip91 CG8149 CG31678 Pde11 Itpr CG15160 CG14561 CG11656 scra CG1360 sug ORMDL MED1 PolA2
CG31064 CG13319 sotv lbk MED15 CG9018 CG4612 CG4297 CG10731 Bre1 Brca2 ACXD tefu Rpp30 Hsc70-4 Cdk2 CG18278 botv Xpd Snp RYBP Mul1 LSm1 CG9003 CG34228
CG15117 CG13501 mRpS9 l(2)k05819 GPHR CG3652 CG11807 CG11007 mtm CG9117 CG8314 CG6479 CG31643 mRpL39 gammaCOP Tfb1 Prosbeta2 CG6726 CG4036 CG17110 mRpL4 S2P Edem2 CG4440 CG43190
CG16974 CG14903 Hipk Der-1 Cypl CG5114 CG4497 tea Mgat1 CG43308 CG1513 trr tai mRpL16 lmgB lmgA PICK1 IFT43 CG9586 Boh2 CG31365 CG17834 CG14322 dup SRPK
Cog4 CG6144 ACOX1 AspRS-m Zn72D Taf4 Sirt4 Pp1alpha-96A Gale CG42382 CG4119 ics Tmem63 Pka-C3 Glo1 GXIVsPLA2 CG9175 uno CG30491 CG17985 primo-1 Nelf-A MICU1 Dis3 Rrp5
CG34313 CG3337 CG32832 CG31743 Argp l(3)psg2 SA1 Gas41 spag DnaJ-60 CG4866 CG42568 CG11248 Als2 APC10 Trf MED20 CG10600 cer Uba1 Tmem18 SdhA Dyb DUBAI shv
qkr54B lqfR hay crq Tes Etf-QO CG9330 CG9231 CG42535 CG34001 CG32473 CG13850 faf Swip-1 Pfdn5 Larp4B EMC5 EMC10 CG2126 jagn Vta1 Vha36-1 MED7 Cap-H2 Cad87A
CG8187 CG7970 CG31211 kri Sdc Sara S6k Naa40 Kul CG1965 CG18731 CG1105 pug how dpa didum ast S Hip14 PolD1 CG46459 CG14683 Atox1 r-l dmrt93B
Cyp40 CG13192 tst nudC Vps24 Vps16A TrpRS Suv3 Git Elp2 Dbp45A CG9674 CG33090 CG13742 CG10208 bug Tnks Spt RASSF8 Diap2 DPCoAC CheA56a CG8243 CG5180 CG30122
rogdi rgr dbo beg Pgant3 Lnpk DCP2 eRF1 ari-1 alphaTub84D Zif Sym Rtnl2 Rbbp5 Madm Fnta CG9727 sp3 CG13367 mRpL13 jvl eff CG14722 CG11601 CG10602
Blm kud Zcchc7 Wdr59 Top3alpha Lrr47 Lkb1 Fatp1 Lipt2 CG9588 CG30059 CG14650 TfIIFbeta CG33096 CG33095 Bmcp ubl koi CSN4 CG8726 Mtmr6 CG15237 eIF1A Vps39 Shmt
Rev1 MED30 Fancm Dhod CG6254 CG40191 CG3726 CG3402 Sys1 CG10413 sll glu cyp33 XNP Sirt2 Cyt-c1 ChLD3 CG5116 CG4360 CG42488 CG34194 ncm PolrMT Vps29 Tgi
Tfb4 Tbce Syb Hacl CSN7 CG7639 CG17816 CG14339 CG10321 Atg14 ArgRS-m Abp1 Strump Rtf1 Pngl PIG-C Fancd2 CdGAPr CG7650 Dpm2 CG33170 CG33169 CG12016 CG10887 CG10466
msl-1 l(2)09851 elgi Trap1 RIOK1 CG8507 CG7339 CG5913 CG5359 CG3651 CG31759 CG12945 CG10336 Bap170 psidin mus301 l(2)gl jet PIG-L Cep135 Setx garz Stoml2 Ptp61F Orcokinin
CG8841 CG6454 CG5746 CG11964 312 retm fy frj emb SMC5 CRIF Ttc1 CG14882 UbcE2M SerT RanGAP Phm Pask PIG-Z Mnn1 Hs2st Dhps CG45069 Saysd1 sav
Brr2 ecd ckn aPKC Ublcp1 LRR FRG1 Elp1 Csk Coq9 CG43322 CG30496 CG1407 CG13806 CG12129 CG10516 pds5 ergic53 Mppe CG42391 woc beta4GalNAcTA Mlf Hph Camp
Enoph sub su(Hw) dUTPase Wnk Polr2I P5CDh2 Bulli CG34148 CG13398 CG10931 CG10147 Art8 Akap200 stl mtgo CycB CG6638 CG43078 omd flfl Roc2 LeuRS-m Dhc64C CG8728
CG7011 peo CG30380 indra CG16863 CG11906 Buffy obe msl-3 Uxt Urm1 Trissin Prosalpha5 PolD3 Cht2 CG8001 CG31122 BBS1 Ack-like robls54B robl plx pigeon l(3)76BDm gammaTub37C
asf1 Sf3b5 Roe1 Rab23 Kcmf1 CG8003 Nadk1b CG32066 CG14478 CG12316 CG11986 Tango6 Papss Nak Ero1L CG31633 tzn robo1 Nup44A CG9344 CG3698 CG15650 CG14657 ACC Src64B
Sec5 MBD-R2 HDAC1 Cog3 Fbxo42 CG4896 CG3045 CG30379 CG11050 toc mRpL53 ND-B14.5B JMJD4 CG33155 AGO1 eIF2Balpha bur Wbp2 Vps13B Vhl Rrp46 ND-15 Mcm10 Irp-1B Gbeta76C
CG9067 CG8765 CG43290 Pus10 CG3436 CG10948 zetaCOP poe Taf2 Ssl1 Pld PolE2 Ctf4 Chro Cdc6 CalpB CG8067 CG6729 CG5592 CG5199 CG42688 BckdhB CG17568 CG13032 Trs23
Tbc1d15-17 PrBP Poc1 LSm3 CG33108 CG2224 CG11617 CDase Tango11 LBR Ilk CG7810 CG7806 CG3744 CG31381 Trmt112 CG11089 vir mor mim mRpS11 lig SMC6 Tsen34 Ns1
Mhcl Ice1 Hel89B FANCI CheB42c Mgat4a CG6204 CG17977 CG13748 Akt srl l(2)k14505 elm eIF4E6 Top2 ThrRS Patsas MED27 Girdin Cul1 Corin CG1951 CG1598 MnM CG12159
CG10265 CG10026 ttv spartin gry Wee1 Nup75 MED9 Dap160 Cnx99A pths CG42518 CG32276 msps Mesh1 Mccc1 Khc-73 IKKbeta CG9444 CG5013 Acf NHP2 IntS9 Gyf CG4709

Factor: SF1 (Splicing factor 1)
